Disease: Familial Pityriasis Rubra Pilaris
Species: Rattus norvegicus
Database: Rat Genome Database disease ontology annotations
Identifier: DOID:9005678
Synonyms: Pityriasis rubra pilaris--familial type
Parent terms: is a pityriasis rubra pilaris
Evidence codes: ISO sequence orthology

Genes annotated directly (1):
- Card14 (caspase recruitment domain family, member 14): ISO from ClinVar PMID:22421419
